Organism: Homo sapiens
Source: ChEA3, ARCHS4 co-expression library
Content: the 300 genes whose expression follows the factor's most closely across public RNA-seq samples

Co-expressed genes (300):
MYBL2 MAZ LMNB2 KIFC1 TRIM28 INCENP POLD1 U2AF2 PKMYT1 FOXM1 CDCA5 RECQL4 MCM5 HDGF ALYREF SSRP1 ATAD3A H2AX NCAPD2 HNRNPL LMNB1 PRPF19 CHAF1A IRAK1 HNRNPAB
TCF19 FEN1 UBE2S MCM7 VARS1 EIF4G1 MCM3 TFDP1 SLC25A10 AHCY CAD PRRC2A MCM4 PCNA NSD2 TCF3 GANAB ILF3 LRRC59 LIG1 POLE CDC25A EIF3B THOP1 DAZAP1
NACC1 ZNF598 DDX11 HNRNPUL1 NCAPG2 CDT1 HCFC1 PES1 TK1 RACGAP1 GCN1 TYMS SMG5 RRM2 NELFB WDR5 BOP1 RCC2 HASPIN EIF5A SCRIB CLUH EEF2 PRMT1 TRAF7
CHTF18 PPP1R14B MYBBP1A DYNC2I2 RANGAP1 RCC1 TTLL12 PSMD3 TACC3 PKM ATAD2 SNRPB FANCI KPNB1 RAVER1 PKN3 UHRF1 TPX2 SLC4A2 YBX1 ESPL1 NOC2L STRN4 MTA2 INTS1
DDX54 PPP6R1 SRRT MTA1 MCM6 CARM1 DHFR SENP3 ZNF512B IQGAP3 SAPCD2 FANCA CCT3 USP5 POLD2 STIP1 NT5DC2 PRKCSH FKBP4 FUS CDC6 IPO4 RPL8 NUP210 MRPL12
LONP1 DUS1L SMC1A PYCR1 SNRPA PHB2 RALY CCT7 TICRR UBTF SAE1 CLPTM1L SPAG5 ENTR1 PRPF8 TRAP1 PARP1 EXO1 KIF2C CENPB DHX37 UBE2M PPM1G TUBB TSSK5P
SF3A2 HIRA PHF19 UPF1 FBXL19 SLC1A5 CBX2 NUP205 ZNF367 PA2G4 CHERP SRSF1 GAPDH ZWINT TONSL PTPA SHMT2 NCAPD3 BAG6 NONO FANCG CEP55 AKT1 SZRD1 SART1
UNG NCLN RAD54L ZMYND19 ICMT GATAD2A PRKDC RPS2 JPT2 TIMELESS DTL ARHGDIA INPPL1 RPL7A XRCC3 SRM TRIP13 KDM5C BLTP2 LARP1 RNF40 CDK16 TMPO MEPCE CDC45
PAQR4 EIF3C SLC2A4RG SLC7A1 TELO2 NPM3 NUP188 NDOR1 PCNX3 ZNF768 RAD23B CPSF1 NCAPH PSMD2 MCM2 ANKRD52 CDK2 SMARCB1 RPL4 EIF2AK1 PRC1 CCNA2 LRRC45 EIF4H ATXN2L
CDKN2C SMARCD2 CENPO HDAC1 GTF3C1 QSOX2 DCAF15 TOPBP1 SAMD1 ACLY REPIN1 ERF MGAT4B SF3B3 UBA1 UBQLN4 SERBP1 PPP5C DDB1 MBD3 CCNF SMPD4 TMEM201 CCAR2 NOP9
SCAF1 CDH24 PLK1 CDC20 KHSRP SND1 SNRNP200 PKN1 DVL1 PHB1 ARHGAP11A APH1A MTHFD1 SF3B2 IRF2BP1 CDCA4 SF3A1 UBL4A RPA1 B4GALT2 HMGA1 AKT1S1 MEN1 MDC1 POM121
ANP32A P4HB RPSA TUBA1B TRRAP SREBF2 ANLN ACTN4 YKT6 PGAM5 PFAS PIEZO1 NSUN2 AK2 CAPN15 IPO7 KLF16 ANAPC2 SMC4 LSM4 EEF1G CTPS1 RBM42 CHD4 TCOF1

Transcription factor: E2F1 (E2F transcription factor 1)
